microRNA set: chr5 16649994 16660640
Species: Arabidopsis thaliana
Database: miEAA, miRBase Cluster precursor

microRNAs (2):
ath-MIR319b, ath-MIR5644
